microRNA: mmu-miR-31-5p (part 1 of 2)
Species: Mus musculus
Database: DIANA-TarBase v9

Targets supported by HITS-CLIP (3924):
1110002E22Rik, 1110004F10Rik, 1700025G04Rik, 1810030O07Rik, 1810055G02Rik, 2210408I21Rik, 2310022B05Rik, 2310061I04Rik, 2700049A03Rik, 4833420G17Rik, 4833439L19Rik, 4930453N24Rik, 5031439G07Rik, 6030458C11Rik, 9530068E07Rik, Aacs, Aadac, Aagab, Aars1, Abat, Abca1, Abcb7, Abcc3, Abcc5, Abcd1,
Abcd3, Abce1, Abcf1, Abcg1, Abcg2, Abhd12, Abhd13, Abhd17b, Abhd17c, Abhd18, Abhd2, Abhd3, Abhd5, Abhd8, Abi1, Abi2, Abl2, Ablim1, Ablim3, Abr, Abraxas2, Abtb3, Acaa1a, Acaa2, Acaca,
Acad11, Acad8, Acadl, Acadm, Acadvl, Acap1, Acap2, Acat1, Acat2, Acbd4, Acbd6, Acin1, Acly, Acnat1, Acot12, Acox1, Acsl1, Acsl3, Acsl4, Acsl6, Acsm1, Acss2, Actb, Actg2, Actn1,
Actn2, Actn3, Actn4, Actr2, Actr6, Actr8, Acvr1, Acvr1b, Acvr2a, Acy1, Adam10, Adam17, Adam1a, Adamts14, Adamts5, Adar, Adcy3, Adcy6, Adcy7, Add1, Add3, Adgra2, Adgra3, Adgrl1, Adh4,
Adhfe1, Adipor1, Adipor2, Adk, Adnp, Adnp2, Adora2a, Adora2b, Adpgk, Adrb2, Adsl, Adss2, Adtrp, Aebp2, Afap1, Afdn, Aff1, Aff3, Aff4, Afm, Agap1, Agfg1, Agk, Agl, Ago1,
Ago2, Ago3, Agpat1, Agpat3, Agpat5, Agps, Agtpbp1, Agtrap, Ahctf1, Ahcyl1, Ahcyl2, Ahi1, Ahnak, Ahsa1, Ahsg, AI597479, Aif1l, Ak4, Akap10, Akap11, Akap13, Akirin1, Akr1a1, Akr1b10, Akr1e1,
Akt1s1, Akt3, Aktip, Alad, Alas1, Alb, Alcam, Aldh18a1, Aldh1l1, Aldh3a2, Aldh4a1, Aldh6a1, Aldh7a1, Aldoa, Aldoc, Alg10, Alg14, Alg9, Alkbh4, Alkbh5, Alpk3, Als2, Amacr, Ambra1, Amer1,
Amfr, Ammecr1, Ammecr1l, Amot, Amotl1, Anapc1, Anapc11, Anapc4, Anapc5, Ank, Ankfy1, Ankhd1, Ankib1, Ankle2, Ankra2, Ankrd11, Ankrd12, Ankrd13a, Ankrd13c, Ankrd17, Ankrd27, Ankrd28, Ankrd37, Ankrd44, Ankrd46,
Ankrd50, Ankrd52, Anks1, Anks4b, Anln, Ano10, Ano6, Ano8, Anp32a, Antxr2, Anxa4, Anxa6, Aopep, Aox1, Aox3, Ap1ar, Ap1b1, Ap1g1, Ap1s2, Ap1s3, Ap2b1, Ap3b1, Ap3m1, Ap5z1, Apaf1,
Apbb2, Apbb3, Apc, Api5, Apmap, Apob, Apom, Apon, Apool, App, Appbp2, Appl1, Aprt, Aqp4, Aqr, Ar, Araf, Arap2, Arb2a, Arcn1, Arel1, Arf3, Arf6, Arfgef1, Arfgef2,
Arfgef3, Arfip2, Arhgap1, Arhgap11a, Arhgap15, Arhgap18, Arhgap19, Arhgap21, Arhgap24, Arhgap28, Arhgap29, Arhgap35, Arhgap42, Arhgap5, Arhgap9, Arhgdia, Arhgdib, Arhgef1, Arhgef10, Arhgef11, Arhgef12, Arhgef17, Arhgef2, Arhgef3, Arhgef6,
Arid1a, Arid1b, Arid2, Arid3a, Arid5a, Arid5b, Arih1, Ark2n, Arl14ep, Arl4a, Arl5b, Arl6ip1, Arl6ip6, Arl8a, Armc1, Armc8, Armcx2, Arnt, Arpc1a, Arpc2, Arpc4, Arpc5, Arpp19, Arrb1, Arrdc3,
Arrdc4, Asap1, Asb1, Asb13, Asb3, Asb6, Ascc3, Asf1b, Ash1l, Ash2l, Asph, Asxl1, Atad1, Atad2, Atad2b, Atf1, Atf2, Atf4, Atf6, Atf7, Atf7ip, Atg101, Atg12, Atg13, Atg2b,
Atg4c, Atg5, Atg9a, Atic, Atl3, Atm, Atosb, Atp10a, Atp11a, Atp11b, Atp11c, Atp13a3, Atp2a2, Atp2b1, Atp2b4, Atp2c1, Atp5f1a, Atp5f1b, Atp5f1d, Atp5mc3, Atp5po, Atp6v0a2, Atp6v0b, Atp6v0e, Atp6v1a,
Atp6v1b2, Atp6v1c1, Atp6v1d, Atp6v1h, Atp7a, Atp8b2, Atrn, Atxn10, Atxn1l, Atxn2, Atxn3, Atxn7, Atxn7l3, Atxn7l3b, AU018091, Auh, Aurkaip1, Auts2, Avl9, Axl, Azgp1, B230219D22Rik, B3gat3, B3gnt2, B4galnt1,
B4galt1, B4galt5, Bace1, Bach1, Bach2, Bag4, Bag6, Bahd1, Bap1, Bard1, Baz1a, Baz1b, Baz2a, Baz2b, Bbc3, Bbip1, Bbln, Bbs9, Bbx, BC005537, BC005561, Bcam, Bcat2, Bcl11a, Bcl11b,
Bcl2l12, Bcl2l2, Bcl6, Bcl7b, Bcl9, Bcl9l, Bclaf1, Bcor, Bdp1, Becn1, Bhlhb9, Bhlhe40, Bhlhe41, Bhmt2, Bicd2, Bicdl1, Bicra, Bin1, Birc2, Birc6, Bkgd, Blmh, Bltp1, Bltp2, Bltp3b,
Bmal1, Bmf, Bmi1, Bmp2, Bmp2k, Bmp4, Bmp5, Bmper, Bmpr1a, Bmpr2, Bod1l, Borcs8, Bptf, Braf, Brcc3, Brd10, Brd2, Brd3, Brd4, Brinp3, Brk1, Brwd1, Brwd3, Bsdc1, Bsg,
Btaf1, Btbd10, Btbd19, Btbd7, Btbd8, Btbd9, Btd, Btf3, Btg2, Btk, Btla, Bub1, Bysl, Bzw1, Bzw2, C1galt1, C1qtnf1, C1qtnf6, C2cd5, C3, C4b, C8a, C9, Ca3, Ca5a,
Ca9, Cacna1s, Cacna2d1, Cacnb1, Cacng1, Cacul1, Cad, Cadps2, Calcoco1, Calcrl, Cald1, Calm1, Calm2, Calr, Calu, Camk1d, Camk2a, Camk2d, Camsap1, Camta2, Cand1, Cand2, Canx, Cap1, Capg,
Capn10, Capn2, Capn6, Capns1, Capza2, Card19, Carm1, Carmil2, Casp1, Casp2, Casp8ap2, Cav1, Cbfa2t2, Cbfb, Cbl, Cblb, Cbr4, Cbs, Cbx5, Cbx6, Ccar1, Ccdc117, Ccdc126, Ccdc134, Ccdc141,
Ccdc186, Ccdc25, Ccdc28b, Ccdc34, Ccdc47, Ccdc50, Ccdc6, Ccdc71l, Ccn2, Ccn4, Ccna2, Ccnb2, Ccnc, Ccnd2, Ccnd3, Ccne2, Ccnf, Ccng1, Ccng2, Ccnh, Ccni, Ccnj, Ccnl1, Ccnl2, Ccnt1,
Ccnt2, Ccny, Ccpg1, Ccr5, Ccrl2, Ccs, Ccser2, Cct2, Cct5, Cct8, Cd164, Cd200, Cd248, Cd27, Cd276, Cd28, Cd2ap, Cd37, Cd38, Cd3e, Cd44, Cd47, Cd53, Cd69, Cd74,
Cd81, Cd82, Cd9, Cd96, Cdan1, Cdc123, Cdc23, Cdc27, Cdc34, Cdc37l1, Cdc40, Cdc42, Cdc42bpa, Cdc42ep1, Cdc42ep3, Cdc42se1, Cdc50a, Cdc5l, Cdca4, Cdca7l, Cdh13, Cdh2, Cdh5, Cdin1, Cdip1,
Cdk1, Cdk11b, Cdk12, Cdk13, Cdk14, Cdk17, Cdk18, Cdk19, Cdk4, Cdk6, Cdk7, Cdkl5, Cdon, Cdr2, Cdr2l, Cds2, Cdt1, Cdyl, Cebpa, Cebpg, Cebpz, Celf1, Celf2, Cemip2, Cenpa,
Cenpl, Cenpx, Cep120, Cep135, Cep170, Cep20, Cep350, Cep41, Cep55, Cep57, Cep68, Cep97, Cers2, Cers6, Cert1, Cetn3, Cfl2, Cflar, Cggbp1, Cgn, Cgnl1, Chac2, Chaf1a, Champ1, Chchd7,
Chd1, Chd2, Chd4, Chd7, Chd9, Chfr, Chka, Chml, Chmp1b2, Chmp3, Chmp5, Chmp7, Chn1, Chordc1, Chp1, Chpf, Chpf2, Chpt1, Chrnb1, Chrnd, Chst2, Chsy1, Cip2a, Cipc, Cisd2,
Cish, Cit, Ckap5, Clasp1, Clasp2, Clcn3, Clcn5, Clcn6, Clec16a, Clec2d, Clic1, Clic4, Clint1, Cln6, Clock, Clp1, Clptm1, Clptm1l, Clpx, Clspn, Cltb, Cltc, Clu, Cluh, Cmah,
Cmip, Cmklr1, Cmpk1, Cmtm4, Cnbp, Cnih1, Cnksr3, Cnn3, Cnnm3, Cnnm4, Cnot1, Cnot10, Cnot12, Cnot2, Cnot4, Cnot6, Cnot6l, Cnot7, Cnp, Cnst, Coa3, Cobll1, Cog1, Cog3, Cog6,
Col12a1, Col18a1, Col1a1, Col3a1, Col5a1, Col5a2, Col6a2, Col6a3, Col8a1, Colgalt1, Colq, Copa, Copb1, Copb2, Copg1, Copg2, Cops2, Cops3, Cops7a, Cops7b, Copz2, Coq10a, Coq10b, Coq9, Coro1a,
Coro1c, Coro7, Cotl1, Cox15, Cox18, Cox4i1, Cox5a, Cox7a2l, Cox8a, Cp, Cpd, Cpeb1, Cpeb2, Cpeb3, Cpeb4, Cplane1, Cpn2, Cpne3, Cps1, Cpsf2, Cpsf6, Cpsf7, Cpt2, Cr1l, Crbn,
Creb1, Creb3l1, Crebbp, Crebl2, Crebrf, Crem, Crim1, Crip2, Cript, Crk, Crlf3, Crls1, Crot, Crp, Crtap, Crtc1, Crtc2, Crybg2, Cryz, Csad, Csde1, Cse1l, Csf1, Csk, Csl,
Csnk1a1, Csnk1d, Csnk1e, Csnk1g2, Csnk1g3, Csnk2a1, Cspg4, Cspp1, Csrnp1, Csrp3, Cstf2, Cstf2t, Cstf3, Ctbp1, Ctcf, Ctdsp2, Ctdspl, Ctdspl2, Ctif, Ctnnb1, Ctnnd1, Ctps1, Ctps2, Ctr9, Ctsb,
Ctsd, Ctsl, Cul1, Cul3, Cul5, Cux1, Cwf19l2, Cxcl1, Cxcl12, Cxcr4, Cxxc1, Cyb561d1, Cyb5r1, Cyc1, Cyfip1, Cyfip2, Cyld, Cyp1a2, Cyp1b1, Cyp27a1, Cyp2a5, Cyp2c54, Cyp2f2, Cyp3a13, Cyp4v3,
Cyp51, Cyp7b1, Cyrib, Cyth1, D030056L22Rik, D16Ertd472e, D5Ertd579e, Daam1, Dab2, Dab2ip, Dag1, Dagla, Daglb, Dap, Dap3, Dapk2, Dazap1, Dazap2, Dbnl, Dbr1, Dcaf1, Dcaf5, Dcaf6, Dcaf8, Dcbld2,
Dclk1, Dcp1a, Dcp2, Dcps, Dctn4, Dcun1d2, Dcun1d4, Ddah1, Ddb1, Ddc, Ddhd1, Ddi2, Ddr1, Ddr2, Ddrgk1, Ddx11, Ddx17, Ddx19a, Ddx21, Ddx24, Ddx39b, Ddx3x, Ddx42, Ddx46, Ddx5,
Ddx56, Ddx6, Decr1, Degs1, Dek, Dennd11, Dennd1a, Dennd2b, Dennd2d, Dennd4a, Dennd4b, Dennd4c, Dennd5a, Dennd5b, Deptor, Dera, Derl1, Derl2, Des, Desi1, Desi2, Dgkd, Dgkz, Dhcr24, Dhcr7,
Dhdh, Dhrs3, Dhtkd1, Dhx15, Dhx16, Dhx30, Dhx36, Dhx40, Dhx9, Diaph1, Diaph2, Dicer1, Dip2a, Dip2b, Dip2c, Dlat, Dld, Dlgap4, Dll1, Dlst, Dmd, Dmtf1, Dmxl1, Dmxl2, Dnaaf2,
Dnaja1, Dnaja2, Dnajb1, Dnajb2, Dnajb5, Dnajc13, Dnajc16, Dnajc18, Dnajc3, Dnajc5, Dnajc7, Dnajc8, Dnase1l3, Dnase2a, Dnm1l, Dnmbp, Dnmt3a, Dntt, Dnttip2, Dock11, Dock4, Dock5, Dock7, Dock8, Dock9,
Dok3, Dop1a, Dop1b, Dot1l, Dpagt1, Dpf1, Dpp3, Dpp4, Dpp8, Dpy19l1, Dpy19l4, Dpy30, Dpyd, Dpysl2, Dpysl3, Dram2, Drap1, Dsel, Dsn1, Dst, Dstyk, Dtl, Dtx3l, Dus1l, Dusp10,
Dusp11, Dusp16, Dusp2, Dusp6, Dusp9, Dvl2, Dynap, Dync1h1, Dync1i2, Dync1li2, Dynll2, Dyrk1a, Dyrk2, Dysf, Dzip3, E2f2, E2f5, E2f6, E2f7, Ebf3, Ebp, Ech1, Echs1, Eci2, Ecm1,
Ecpas, Ect2, Eda2r, Edc4, Edem1, Edem3, Eea1, Eed, Eef2, Eefsec, Efcab14, Efl1, Efnb1, Efr3a, Egfr, Egln1, Egln3, Egr1, Egr3, Ehbp1l1, Ehd2, Ehmt1, Ei24, Eif2a, Eif2ak1,
Eif2ak3, Eif2b1, Eif2b4, Eif2d, Eif2s3y, Eif3a, Eif3c, Eif3d, Eif3e, Eif3l, Eif4a1, Eif4a2, Eif4a3, Eif4b, Eif4e2, Eif4e3, Eif4ebp2, Eif4enif1, Eif4g1, Eif4g3, Eif4h, Eif5b, Elac2, Elavl1, Elf1,
Elf2, Elf4, Elk4, Ell2, Elmod2, Eloc, Elovl5, Elovl6, Elp1, Elp2, Emb, Emc1, Emc10, Emc8, Eme1, Emg1, Eml2, Eml4, Eml6, Emp1, Emsy, Enah, Enc1, Eng, Eno1,
Eno1b, Eno2, Eno3, Enpep, Entpd5, Eny2, Ep300, Epas1, Epb41, Epb41l2, Epc1, Epc2, Epg5, Epha2, Ephb3, Eprs1, Eps15, Eps15l1, Eps8, Erbb2, Erbin, Ercc3, Ercc5, Ergic1, Ergic2,
Erlec1, Erlin1, Ermp1, Ero1a, Erp44, Errfi1, Esyt2, Etfa, Etfb, Etfdh, Ethe1, Etnk1, Etnk2, Ets1, Ets2, Evi5, Evl, Ewsr1, Exoc4, Exoc6, Exoc8, Exosc1, Exosc2, Ext1, Extl3,
F12, Fads1, Fads2, Faf1, Faf2, Fah, Fahd1, Fam107b, Fam114a2, Fam117a, Fam120b, Fam133b, Fam135a, Fam13b, Fam168a, Fam168b, Fam199x, Fam20a, Fam20c, Fam219b, Fam222b, Fam43a, Fam78a, Fam98a, Fancc,
Fancm, Far1, Farp1, Fastkd2, Fastkd3, Fastkd5, Fat1, Fbln2, Fbln5, Fbn1, Fbp1, Fbrs, Fbxl16, Fbxl20, Fbxo11, Fbxo25, Fbxo28, Fbxo30, Fbxo32, Fbxo33, Fbxo5, Fbxo8, Fbxo9, Fbxw11, Fbxw7,
Fcho2, Fech, Fem1c, Fermt2, Fermt3, Fez2, Fgb, Fgd4, Fgd6, Fgfr1, Fgfrl1, Fhip1a, Fhip1b, Fhip2a, Fhl1, Fhl3, Fign, Filip1, Filip1l, Fip1l1, Firrm, Fitm2, Fkbp10, Fkbp15, Fkbp2,
Fkbpl, Fli1, Flii, Flna, Flnb, Flrt2, Flywch1, Fmnl3, Fmr1, Fn1, Fnbp1, Fndc3a, Fndc3b, Fndc7, Fnip1, Fosl2, Foxj3, Foxk2, Foxm1, Foxn2, Foxn3, Foxo1, Foxo3, Foxp1, Foxp4,
Fpgs, Frmd4b, Frs2, Fscn1, Fst, Fstl3, Ftcd, Fto, Fubp1, Fuca1, Fxr1, Fyco1, Fzd7, G2e3, G3bp1, G3bp2, G6pc1, Gab1, Gabarapl1, Gabpa, Gabpb1, Gabpb2, Galc, Galk1, Galk2,
Galnt2, Galnt7, Ganab, Gatad2a, Gatad2b, Gatd1, Gba1, Gbf1, Gbp2, Gbp5, Gbp7, Gbp8, Gclc, Gcn1, Gcsh, Gde1, Gdi2, Gdpd1, Get3, Gfi1, Gfm2, Gfpt1, Gfra1, Gga3, Ggcx,
Ggnbp2, Ggta1, Ghitm, Ghr, Gigyf1, Gigyf2, Gimap6, Gimap7, Gin1, Gins1, Gins3, Git2, Gja1, Gjc1, Glcci1, Gldc, Glg1, Gli3, Glipr2, Glis2, Glmn, Glmp, Gls, Glt28d2, Glud1,
Glul, Glyctk, Glyr1, Gm20425, Gm20503, Gm37240, Gm45713, Gm49322, Gm49380, Gm57857, Gm8369, Gmcl1, Gmeb1, Gmfb, Gna12, Gna13, Gnai3, Gnao1, Gnaq, Gnas, Gnb1, Gnb2, Gnb4, Gnpat, Gnptab,
Gns, Golga3, Golga4, Golm2, Golph3, Golph3l, Golt1b, Gorab, Gorasp2, Gosr1, Got1, Got2, Gpat3, Gpatch2l, Gpatch8, Gpcpd1, Gpd1l, Gpd2, Gphn, Gphr, Gpi1, Gpld1, Gpm6b, Gpr107, Gpr132,
Gpr171, Gpr174, Gpr183, Gpr34, Gpr63, Gpr68, Gprc5c, Gprin3, Gpsm2, Gpt2, Gramd1b, Gramd1c, Gramd4, Grb2, Grhpr, Grk2, Grk6, Grn, Gsk3a, Gsk3b, Gspt1, Gstcd, Gstm1, Gstm3, Gstm4,
Gstt2, Gtf2a2, Gtf2b, Gtf2e2, Gtf2h5, Gtf2i, Gtf3c3, Gtf3c4, Gulp1, Gxylt1, Gyg1, Gys2, Gzf1, Gzmb, H13, H2-Ob, H3f3b, H4c16, H4c8, H6pd, Haao, Hacd2, Hacd3, Hacl1, Hadh,
Hadha, Harbi1, Hat1, Haus1, Haus6, Hbegf, Hbp1, Hc, Hcar2, Hcfc1, Hcfc2, Hdac2, Hdac3, Hdac4, Hdac7, Hdgf, Heatr1, Heatr3, Heatr5a, Heatr5b, Hebp1, Heca, Hectd1, Hectd2, Hectd4,
Heg1, Helb, Helz, Helz2, Herc1, Herc2, Herc4, Herpud1, Hes1, Hexb, Hgfac, Hibch, Hic2, Hif1a, Hif1an, Hif3a, Hikeshi, Hint3, Hip1, Hipk1, Hipk2, Hipk3, Hira, Hivep1, Hivep2,
Hivep3, Hjurp, Hk1, Hltf, Hmbox1, Hmg20a, Hmgcr, Hmgcs1, Hmgcs2, Hmgxb4, Hmox1, Hmox2, Hnrnpa0, Hnrnpa2b1, Hnrnpab, Hnrnpdl, Hnrnph1, Hnrnpk, Hnrnpll, Hnrnpm, Hnrnpu, Hnrnpul1, Homer1, Hook1, Hook3,
Hopx, Hoxa6, Hoxa7, Hoxc11, Hoxc4, Hoxc5, Hp1bp3, Hpcal1, Hpgd, Hps3, Hpse, Hr, Hs1bp3, Hs3st3b1, Hsd17b10, Hsd17b11, Hsd17b4, Hsd17b7, Hsf2, Hsf2bp, Hsp90b1, Hspa14, Hspa4, Hspa4l, Hspa5,
Hspa9, Hspbp1, Hspg2, Hsph1, Htr2b, Hus1, Huwe1, Hyal2, Hycc1, Hycc2, Hyou1, Iars1, Ibtk, Ica1, Ice1, Icmt, Icos, Id2, Ide, Idh1, Idh3g, Iffo2, Ifi47, Ifnar1, Ift46,
Ift57, Igf1, Igf1r, Igf2bp2, Igf2r, Igfbp4, Igsf3, Ikzf1, Ikzf3, Ikzf4, Ikzf5, Il11ra1, Il13ra1, Il2ra, Il2rb, Il4ra, Il6ra, Il6st, Il7r, Ilf3, Ilk, Ilrun, Imp3, Impa2, Inafm2,
Incenp, Ing4, Ino80, Ino80d, Inpp4a, Inpp4b, Inpp5a, Inpp5k, Inppl1, Insig1, Ints1, Ints10, Ints11, Ints15, Ints2, Ints6l, Ints7, Ints8, Intu, Ip6k1, Ip6k2, Ipmk, Ipo11, Ipo13, Ipo4,
Ipo5, Ipo7, Ipo8, Ipo9, Iqcb1, Iqgap1, Iqgap2, Iqgap3, Iqschfp, Ireb2, Irf1, Irf2, Irf2bp2, Irf2bpl, Irf4, Irf5, Irf6, Irgm1, Irs1, Irs2, Ist1, Itch, Itfg1, Itga4, Itga6,
Itgal, Itgb1, Itgb2, Itgb3, Itih4, Itk, Itm2a, Itm2b, Itpr1, Itpr3, Itprip, Itpripl2, Itsn2, Ivns1abp, Iws1, Jade3, Jak1, Jak2, Jam2, Jarid2, Jmjd1c, Jmjd8, Jmy, Josd1, Jph1,
Jph2, Kank2, Kansl1, Kansl1l, Kantr, Kat6a, Kat6b, Kat7, Katnal1, Katnbl1, Kbtbd11, Kbtbd2, Kbtbd4, Kcmf1, Kcnj2, Kcnk5, Kcnn3, Kcnq1, Kctd10, Kctd20, Kctd5, Kdelr1, Kdelr2, Kdelr3, Kdm1a,
Kdm2a, Kdm3a, Kdm4b, Kdm4c, Kdm5a, Kdm5b, Kdm6a, Kdm7a, Kdm8, Kdsr, Khdrbs1, Khk, Kif15, Kif1b, Kif20a, Kif20b, Kif21a, Kif21b, Kif23, Kif26b, Kif2c, Kif3b, Kif3c, Kif4, Kif5b,
Kif5c, Kifap3, Kifbp, Klc1, Klf11, Klf12, Klf13, Klf2, Klf3, Klf4, Klf6, Klf7, Klf9, Klhdc10, Klhl11, Klhl15, Klhl20, Klhl21, Klhl24, Klhl25, Klhl28, Klhl31, Klhl41, Klhl5, Klhl6,
Klhl8, Klhl9, Kmt2a, Kmt2c, Kmt2d, Kmt2e, Kpna1, Kpna3, Kpna4, Kpna6, Kpnb1, Kras, Krr1, Krt6a, Krt80, Krtcap2, Ktn1, Kyat3, L3mbtl3, Lama5, Lamb1, Lamc1, Lamp1, Lamp2, Lamtor1,
Laptm4a, Larp1, Larp4, Larp4b, Lats1, Lats2, Lbh, Lbr, Lcat, Lck, Lcmt1, Lcor, Lcorl, Lcp1, Ldb1, Ldb3, Ldhd, Ldlrad4, Ldlrap1, Leap2, Lect2, Lef1, Lemd3, Leprotl1, Letmd1,
Lgals1, Lgals3, Lgals9, Lgmn, Lgr4, Lhfpl2, Lifr, Limk2, Lims1, Lipg, Lman1, Lman2, Lmbr1l, Lmbrd1, Lmbrd2, Lmf1, Lmna, Lmo7, Lnpep, Lnx2, Lonp1, Lonrf1, Loxl1, Lpcat3, Lpgat1,
Lpin1, Lpin2, Lpl, Lpp, Lrba, Lrch1, Lrif1, Lrig1, Lrig2, Lrig3, Lrp1, Lrp10, Lrp12, Lrp6, Lrpprc, Lrr1, Lrrc20, Lrrc40, Lrrc41, Lrrc57, Lrrc58, Lrrc59, Lrrc8a, Lrrc8b, Lrrc8d,
Lrrfip1, Lrrk1, Lsm12, Lsm14a, Lsm6, Lta4h, Ltb, Ltbp1, Ltn1, Luc7l, Luc7l2, Luc7l3, Luzp1, Ly6a, Ly6e, Ly75, Ly86, Lyst, Lzts2, M6pr, Macf1, Maco1, Macroh2a1, Mad2l1, Maea,
Magi3, Magt1, Malt1, Maml1, Maml3, Man1a, Man1a2, Man1c1, Man2a1, Man2a2, Man2b1, Maoa, Map1a, Map2k1, Map2k4, Map3k1, Map3k10, Map3k11, Map3k2, Map3k5, Map3k7, Map4k3, Map4k4, Map4k5, Map6,
Mapk14, Mapk1ip1l, Mapk6, Mapk7, Mapk8, Mapk8ip3, Mapkap1, Mapkapk2, Mapkbp1, Mapre1, Mapre3, Marchf6, Marchf7, Marf1, Mark2, Mark3, Marveld1, Mast2, Mast3, Mast4, Mat2a, Mat2b, Matr3, Mavs, Max,
Mbd1, Mbd5, Mbd6, Mblac2, Mbnl1, Mbnl2, Mboat1, Mboat2, Mbtd1, Mbtps2, Mccc2, Mcfd2, Mcl1, Mcm2, Mcm3, Mcm3ap, Mcm4, Mcm5, Mcm6, Mcrip2, Mcts1, Mdc1, Mdfic, Mdm4, Mdn1,
Me2, Mecp2, Med1, Med12, Med13, Med13l, Med14, Med19, Med21, Mef2a, Mef2c, Mef2d, Megf10, Meis2, Mest, Met, Metap2, Mettl15, Mettl21a, Mettl27, Mettl9, Mex3a, Mex3c, Mfap3, Mfap3l,
Mfge8, Mfn2, Mfsd1, Mfsd2a, Mfsd8, Mga, Mgat1, Mgat4a, Mgrn1, Mib1, Mib2, Mical2, Mical3, Mideas, Mief1, Mief2, Mier1, Mier3, Mif4gd, Miga2, Mindy2, Mink1, Mios, Mis18bp1, Mki67,
Mkln1, Mlec, Mlh1, Mllt3, Mllt6, Mlxipl, Mmd, Mmgt1, Mmp11, Mmp14, Mmp15, Mmp2, Mnt, Mob3b, Mob4, Mocs1, Mon1b, Morc2a, Morc3, Mosmo, Mospd2, Mpdu1, Mphosph9, Mpzl1, Mrm3
